Gene list: Lymphoblastoid BTO:0000773 X126.126 HM22.GM12878
Species: Homo sapiens
Database: Enrichr library ProteomicsDB 2020
Set type: proteins with high abundance in a cell line or tissue by mass spectrometry
Resource: https://www.proteomicsdb.org/

Genes (725):
CWF19L1 TNIP1 DACH2 CDC42SE1 B3GNT2 POU2AF1 NEK6 CCDC22 COMMD2 NAT1 AATF RNASEH2B HS2ST1 VAV2 ARHGAP39 ATG2B COMMD9 ZNF598 MAPK12 INTS15 ALG3 SIN3A SENP6 ICAM3 CDKN2AIP
MAX SNX14 TSFM TLK1 ZBTB2 NFKB2 PDK3 HLA-DOA TNRC6C UEVLD PHF21A BNIP3 UBE3C RHOT1 OXSR1 ACBD6 HACD2 ENY2 DLGAP4 POLD4 KCTD10 CDK9 GIT2 BCOR MRPS5
SDF2L1 DDX54 MGMT RNF169 EIF4ENIF1 VEZT AP4B1 PARD3 DDX19B PARP12 MARCHF6 TMEM41A MED8 INTS12 CD84 E2F4 RAB31 USP3 PI4KB RNF213 TMEM11 FCER1G TBC1D1 WDR5 GPCPD1
PCF11 ZFTRAF1 NEDD9 SELENOT ARID1B MYCBP2 ACAD9 WDHD1 TTC21B BCL10 AP2A1 ARHGAP9 LARP6 RBBP5 KDM4A APIP GOLM2 ARF6 PDXP PHIP DDX46 ELP1 RRAGA RAPGEF1 ATP13A1
DCK RBM17 ARHGEF2 TMCC3 PLXNA2 PHF12 RDH13 CARS2 HMG20B PNPLA6 BRAF PDK2 CDC50A HEATR5B SCFD2 ANAPC1 VPS4A IKBKB CYSTM1 RGL2 NARS2 UBR5 SUPT7L ST7 OSGEP
MAPKAPK5 PLEKHF2 TSLIG2 VAC14 MRI1 DGKZ AFG3L2 CYBA EMC6 MPV17 NSUN6 PRPSAP1 GRWD1 BLK ACADSB UTP6 VARS2 COQ5 FAAP100 CAMK2G NSF ATM TRAPPC4 SLAMF1 EPS15
CD79A SH3BP1 GTF2E1 IMP4 EML2 THYN1 KDM3A TMEM126A CYBB RAB5B PGK2 ESF1 HK2 HMG20A DLGAP5 GABPB1 TRERF1 CDK13 BCL7C COG8 OTUD6B USP40 CDC23 SREK1IP1 SMN2
CNTNAP1 REL RO60 FUT8 RBM7 SETD3 GCDH ZNF326 MCOLN2 EMC10 MTX2 PLAA RABEPK TTC39C RAB30 CSPP1 KIAA1143 GEMIN6 AP5M1 RNPEP DCTN3 MRPS12 NCAPG2 PIK3AP1 AMPD3
EIF3C FLAD1 SNX11 SMAD4 LRRC40 MRPL37 LOXHD1 IDE PPAT CARD11 GBF1 ZNF280C DENND1C HLA-DMA GRAP DNAJB12 ZNF460 MAP4K2 ILKAP TSC2 MSRA TXLNA ARHGEF7 MANSC1 ABCC4
PREX1 SYNRG EEF2K TIMM44 RFC3 NXT1 CDC40 HGF ZC3HAV1 PGP PRPF40A WBP2 GRM1 HPS6 DYRK1A CLPX DRG2 MAP2K3 UTP18 DNPEP PIP4K2B ARL2 RBM42 TAPBPL TYW3
RACGAP1 NFYC HMGCL ZNF622 PPME1 IQSEC1 STAMBP TONSL PLSCR1 RANBP2 ANKRD11 ZNF292 GLCCI1 MRPS28 PSD4 MYO9B THOC6 FAM114A2 STAT2 VTI1B GGA2 APOBEC3F RMDN1 ANKRD13A ALG8
MRPL44 DENND4C LARS2 HGS SVIP LAT2 NDUFAF6 SIK2 U2SURP PPIL3 TIGAR RIOK3 AMDHD2 CYB5R2 ETNK1 TMEM179B CNNM3 CKAP5 RFFL ATXN3 COPS7B LYST TP53BP1 COASY PARL
BAHD1 MRPL53 SEL1L MRPL11 HDHD2 CYFIP1 UTP15 TRAPPC6B SCAF1 DNAJC13 PRDM2 SRSF5 BIRC6 CP NUP160 SEC23B SPG11 TTN UCKL1 TNFRSF13B AVEN GTF2IRD1 GTF2F2 CCNDBP1 MYH11
PPP1R9B NUDCD3 SMARCA2 AGPAT5 PCID2 KIF18A MBOAT7 MEF2C UBL7 RABGGTA PLEKHO2 TAPBP COX18 SMARCAL1 HAUS7 STAMBPL1 VIPAS39 MRPS18A HSH2D LUC7L3 SPTLC2 SLC4A1AP MOB3A SECISBP2L CD27
HEATR3 PAN3 THEMIS2 MRPL49 RBM27 TOLLIP D2HGDH CXorf38 OMA1 PICALM AAAS ZFYVE21 SUPT4H1 PI4K2A CNOT3 CHMP3 CDK12 TNRC18 COPA MRPS23 L2HGDH MAN2B1 NUP54 RPL37 APOL3
HNF1B SLC38A1 STARD13 DYM IRF7 MARS1 PARP14 COMMD6 PREPL PLD4 PTGES2 FECH R3HDM1 SLC9A7 DHRS7B WDR11 ADAT1 SIPA1L3 MAP3K4 BNIP1 CCDC93 RAD51C FSAF1 FNDC3A PTPRA
VPS52 CBFA2T2 MEPCE TRIP10 DR1 PTER PELO C8orf33 C4orf36 APOBEC3G PDS5B PDCD2L LIMD1 PELP1 WARS2 CLASP2 ARMC8 MTF2 PPP1R12A RAB3GAP2 CETN3 EXOSC9 MMAA ARFGEF2 RHOG
SUPV3L1 HLA-DOB TEX264 LAMP3 SLC2A6 SIPA1 ZNF207 WDR3 PSMB10 TFIP11 SLC25A46 THRAP3 CCNYL1 SEC24D SLC43A2 UBE2E1 WDR91 STT3B TBCD GXYLT1 WDR36 RNF31 CD86 IFIH1 SELPLG
FAM76B PARVG UNC119 VPS72 CBLL1 GATB AMBRA1 GPATCH8 UFL1 ERI1 DDI2 TRAFD1 ORAI1 LPGAT1 MRPS22 APOL2 MLKL TBX3 EEFSEC GEMIN5 SCARB2 DCTPP1 AHDC1 CUL4B RAB4B
MEF2D USP39 CCR10 SEC31A WIZ STX18 RPS6KB2 NUP37 PWP2 NUDT1 PAN2 FIBP KDM4B H1-3 SKIC2 PARP9 ACYP2 PIGT SKIC3 ASCC1 NOL10 MRPS15 ZC3H14 RFT1 NAPSA
FAH RAB9A LMTK2 GAK SREBF2 PRPF18 ERGIC1 TRIM26 KIN ACTR5 MRPL48 RBM26 SEC14L1 SLC25A19 ATG3 LRCH4 USP10 FAM111B EPC1 MED1 NPRL3 TRIM5 FBXO4 YARS2 MSTO1
ADPGK GNS PARN DDX60 CDK5RAP1 SEC63 EVI5 GABPA EXOSC8 CRNKL1 NAPG MYO1E GPS2 FBXO7 ALDH5A1 ZNF687 MLH1 COG6 UBE3A DCTN4 GTF3C5 CMAS MPHOSPH6 KDM6A SMC1B
CASZ1 IGHD PIK3R6 TRMT1L UBA5 C1orf167 PTPA DPH2 RRP15 RILPL2 TREX1 XRN2 CTU2 WDR59 FRYL MRPS26 ACIN1 WDR41 POLI GFER SPRYD4 GTF2H3 WDR18 KRT78 CD22
USP9X AKAP11 KCNAB2 DGUOK CASP3 PDHX IGHG3 C6orf89 ARL3 RAB33A TNIK PRIM1 PLEKHD1 WDFY4 SEMA4A ATP6V1H ST6GAL1 POLA1 RRAGC AP1G1 MIEN1 INTS4 PLEKHA2 ANKRD44 DOCK10
GPKOW FBXO11 PACS1 ADPRH CD180 CDK5 ABCF3 ACOX3 TNFAIP8 MBP TMLHE GALNT2 SNX25 NEK9 GPAA1 NAGA GLRX TSNAX TFAP4 TPCN1 PTRHD1 PIK3C3 UBR4 GPHN HLA-DMB
EIF2B4 NCOA7 EARS2 PAPOLA NT5C2 NDEL1 BRK1 MRPL28 HLA-DQA1 AKAP13 ABCB7 DHX38 PPP6R1 CD2BP2 TRMT11 GTF2E2 ADSL KPNA2 DERA SCAF11 BCL2L1 KLC1 MAD1L1 TARS2 MTHFSD
EXOSC10 POLR3B GNE MED20 TFEB RBM15 GEMIN8 EFR3A BARD1 SLC25A12 SRF SLC7A1 PPP1R12B GYS1 PLEKHO1 INPP5D INTS11 MECR ITGB8 VPS18 UBFD1 OGT RAB11FIP1 AP3M1 ZNF384
MRPL16 GSPT2 POLD2 NCOA5 ERI3 DCTN6 MAP2K6 DOCK8 LGSN DNAJC2 CDC16 ATP6V0A2 REST NSUN4 TRIP12 VPS11 METTL16 SF3B3 NCOR1 NCALD RAB24 AGK SLC25A40 BLM PRKACA
OGFR KIAA2013 TNFAIP3 RB1 PUS1 RSPRY1 REXO4 RASSF2 XTBD1 SEC23IP FOXRED1 F9 RNASET2 VPS13C RCL1 VPS39 ANKZF1 LATS1 TRAF1 ZNF132 COPB1 EPS15L1 PLD1 NUB1 COX7A2L
